modified amino acid catabolic process
Macaca mulatta, Gene Ontology annotations

The chemical reactions and pathways resulting in the breakdown of compounds derived from amino acids, organic acids containing one or more amino substituents.

Identifier: GO:0042219
Synonyms: amino acid derivative catabolic process; cellular amino acid derivative breakdown; cellular amino acid derivative catabolic process; cellular amino acid derivative catabolism; cellular amino acid derivative degradation; cellular modified amino acid breakdown
Parent terms: is a modified amino acid metabolic process; is a catabolic process
Child terms with annotated genes: phosphatidylserine catabolic process (4); glutathione catabolic process (8); folic acid-containing compound catabolic process (3); trans-4-hydroxy-L-proline catabolic process (2); prenylcysteine catabolic process (2); thyroid hormone catabolic process (1)
Aspect: biological process
Evidence codes: IEA electronic annotation

Genes annotated directly (1):
- GGACT (gamma-glutamylamine cyclotransferase): involved in, IEA

Further genes annotated to more specific terms (20):
- MTHFS (methenyltetrahydrofolate synthetase)
- DIO1 (iodothyronine deiodinase 1)
- PRODH2 (proline dehydrogenase 2)
- DPEP1 (dipeptidase 1)
- ABHD16B (abhydrolase domain containing 16B)
- ABHD12 (abhydrolase domain containing 12, lysophospholipase)
- CHAC2 (ChaC glutathione specific gamma-glutamylcyclotransferase 2)
- LOC700936 (glutathione hydrolase 1 proenzyme)
- ALDH1L2 (aldehyde dehydrogenase 1 family member L2)
- ABHD12B (abhydrolase domain containing 12B)
- CHAC1 (ChaC glutathione specific gamma-glutamylcyclotransferase 1)
- OPLAH (5-oxoprolinase, ATP-hydrolysing)
- LOC720345 (glutathione hydrolase 5 proenzyme)
- GGT7 (gamma-glutamyltransferase 7)
- PCYOX1 (prenylcysteine oxidase 1)
- GGT1 (gamma-glutamyltransferase 1)
- ABHD16A (abhydrolase domain containing 16A, phospholipase)
- HOGA1 (4-hydroxy-2-oxoglutarate aldolase 1)
- PCYOX1L (prenylcysteine oxidase 1 like)
- ALDH1L1 (aldehyde dehydrogenase 1 family member L1)
